Organism: Homo sapiens
Source: miEAA, GO Annotations indirect mature

microRNAs (492):
hsa-miR-3064-5p, hsa-miR-367-3p, hsa-miR-329-3p, hsa-miR-552-5p, hsa-miR-3925-3p, hsa-miR-1303, hsa-miR-4277, hsa-miR-144-3p, hsa-miR-147a, hsa-miR-622, hsa-miR-637, hsa-miR-4423-5p, hsa-miR-4676-5p, hsa-miR-676-5p, hsa-miR-4533, hsa-miR-3663-5p, hsa-miR-3652, hsa-miR-6722-3p, hsa-miR-195-5p, hsa-miR-26a-5p, hsa-miR-2115-5p, hsa-miR-218-5p, hsa-miR-221-3p, hsa-miR-4638-3p, hsa-miR-106b-3p,
hsa-miR-196b-5p, hsa-miR-6131, hsa-miR-4772-3p, hsa-miR-6789-3p, hsa-miR-491-3p, hsa-miR-4257, hsa-miR-1304-3p, hsa-miR-9-5p, hsa-miR-363-3p, hsa-miR-6858-3p, hsa-miR-197-3p, hsa-miR-520b-3p, hsa-miR-500a-5p, hsa-miR-1184, hsa-miR-570-5p, hsa-miR-193b-3p, hsa-miR-6785-5p, hsa-miR-514b-3p, hsa-miR-425-3p, hsa-miR-203b-3p, hsa-miR-2113, hsa-miR-3190-5p, hsa-miR-371b-5p, hsa-miR-449a, hsa-miR-1343-3p,
hsa-miR-4311, hsa-miR-3617-3p, hsa-miR-4291, hsa-miR-1262, hsa-miR-3926, hsa-miR-548j-3p, hsa-miR-548s, hsa-miR-93-5p, hsa-miR-373-5p, hsa-miR-6799-3p, hsa-miR-6873-3p, hsa-miR-141-3p, hsa-miR-4271, hsa-miR-548f-5p, hsa-miR-103a-3p, hsa-miR-129-5p, hsa-miR-1229-3p, hsa-miR-342-3p, hsa-let-7c-5p, hsa-miR-1271-5p, hsa-miR-3173-3p, hsa-miR-7849-3p, hsa-miR-874-3p, hsa-miR-761, hsa-miR-1976,
hsa-miR-550a-5p, hsa-miR-125a-3p, hsa-miR-4329, hsa-miR-3148, hsa-miR-616-5p, hsa-miR-548ag, hsa-miR-3163, hsa-miR-3155b, hsa-miR-340-5p, hsa-miR-1253, hsa-miR-766-3p, hsa-miR-1909-3p, hsa-miR-34a-5p, hsa-miR-7114-5p, hsa-miR-297, hsa-miR-20a-5p, hsa-miR-4739, hsa-miR-324-5p, hsa-miR-3666, hsa-miR-6721-5p, hsa-miR-3135b, hsa-miR-5196-5p, hsa-miR-24-3p, hsa-miR-4474-3p, hsa-miR-4747-5p,
hsa-miR-1205, hsa-miR-3688-5p, hsa-miR-501-5p, hsa-miR-504-3p, hsa-miR-4659a-5p, hsa-miR-4656, hsa-miR-1825, hsa-miR-3915, hsa-miR-19b-3p, hsa-miR-1301-3p, hsa-miR-125a-5p, hsa-miR-6804-5p, hsa-miR-181a-5p, hsa-miR-301a-3p, hsa-miR-551b-5p, hsa-miR-4731-5p, hsa-miR-7-5p, hsa-miR-1287-5p, hsa-miR-6887-5p, hsa-miR-199b-5p, hsa-miR-3613-3p, hsa-miR-548g-5p, hsa-miR-149-3p, hsa-miR-6875-3p, hsa-miR-4633-5p,
hsa-miR-5093, hsa-miR-145-3p, hsa-miR-27a-3p, hsa-miR-3606-3p, hsa-miR-527, hsa-miR-182-5p, hsa-miR-4474-5p, hsa-miR-519d-5p, hsa-miR-548x-3p, hsa-miR-200a-3p, hsa-miR-520g-3p, hsa-miR-409-3p, hsa-miR-181b-5p, hsa-miR-3202, hsa-miR-193a-5p, hsa-miR-4743-5p, hsa-miR-3188, hsa-miR-3622a-3p, hsa-miR-223-5p, hsa-miR-374a-5p, hsa-miR-3200-5p, hsa-miR-382-3p, hsa-miR-6748-3p, hsa-miR-130b-3p, hsa-miR-7705,
hsa-miR-6848-3p, hsa-miR-34c-5p, hsa-miR-483-5p, hsa-miR-6504-5p, hsa-miR-548t-5p, hsa-miR-4763-3p, hsa-miR-107, hsa-miR-377-3p, hsa-miR-6847-5p, hsa-miR-192-5p, hsa-miR-5590-5p, hsa-miR-96-5p, hsa-miR-6815-3p, hsa-miR-15b-5p, hsa-miR-4659a-3p, hsa-miR-8063, hsa-miR-3659, hsa-miR-449b-5p, hsa-miR-145-5p, hsa-miR-6809-5p, hsa-miR-5197-5p, hsa-miR-362-3p, hsa-let-7e-5p, hsa-miR-4779, hsa-miR-1910-3p,
hsa-miR-8077, hsa-miR-24-2-5p, hsa-miR-8086, hsa-miR-181d-5p, hsa-miR-1250-3p, hsa-miR-519a-3p, hsa-miR-100-5p, hsa-miR-5195-3p, hsa-miR-23c, hsa-miR-548ap-3p, hsa-miR-3928-3p, hsa-miR-6501-3p, hsa-miR-128-3p, hsa-miR-155-5p, hsa-miR-6849-3p, hsa-miR-136-5p, hsa-miR-27b-3p, hsa-miR-5088-3p, hsa-miR-4662a-5p, hsa-miR-6833-3p, hsa-miR-575, hsa-miR-3941, hsa-miR-3678-3p, hsa-miR-146b-3p, hsa-miR-519b-3p,
hsa-miR-199a-5p, hsa-miR-5587-5p, hsa-miR-6787-3p, hsa-miR-8066, hsa-miR-4464, hsa-miR-378j, hsa-miR-1972, hsa-miR-320a-3p, hsa-let-7a-5p, hsa-miR-1183, hsa-miR-615-3p, hsa-miR-133a-3p, hsa-miR-561-3p, hsa-miR-7109-5p, hsa-miR-603, hsa-miR-224-5p, hsa-miR-6806-5p, hsa-miR-573, hsa-miR-31-5p, hsa-miR-5693, hsa-miR-30a-5p, hsa-miR-6891-5p, hsa-miR-4495, hsa-miR-4328, hsa-miR-7110-3p,
hsa-miR-6835-3p, hsa-miR-516b-3p, hsa-miR-4728-5p, hsa-miR-5699-3p, hsa-miR-6783-5p, hsa-miR-494-3p, hsa-miR-3978, hsa-miR-511-3p, hsa-miR-127-3p, hsa-miR-16-5p, hsa-miR-301b-3p, hsa-miR-4725-3p, hsa-miR-3616-5p, hsa-miR-24-1-5p, hsa-miR-564, hsa-miR-526b-3p, hsa-miR-548ay-3p, hsa-miR-4695-3p, hsa-let-7c-3p, hsa-miR-6817-3p, hsa-miR-548ac, hsa-miR-92a-3p, hsa-miR-496, hsa-miR-4281, hsa-miR-20b-5p,
hsa-miR-424-5p, hsa-miR-6510-5p, hsa-miR-3619-5p, hsa-miR-214-3p, hsa-miR-4289, hsa-miR-378a-5p, hsa-miR-6501-5p, hsa-miR-567, hsa-miR-374b-5p, hsa-miR-548e-5p, hsa-miR-30e-5p, hsa-miR-4265, hsa-miR-6885-5p, hsa-miR-99b-5p, hsa-miR-411-5p, hsa-miR-134-3p, hsa-miR-4695-5p, hsa-miR-4452, hsa-miR-548z, hsa-miR-4756-5p, hsa-miR-7162-5p, hsa-miR-106b-5p, hsa-miR-605-5p, hsa-miR-548ah-3p, hsa-miR-497-5p,
hsa-miR-8073, hsa-miR-484, hsa-miR-488-5p, hsa-miR-4778-3p, hsa-miR-548aw, hsa-miR-6761-5p, hsa-miR-30a-3p, hsa-miR-222-3p, hsa-miR-193b-5p, hsa-miR-6801-5p, hsa-miR-4716-5p, hsa-miR-520h, hsa-miR-519c-3p, hsa-miR-5011-5p, hsa-miR-6800-3p, hsa-miR-548ba, hsa-miR-4520-3p, hsa-miR-5697, hsa-miR-34a-3p, hsa-miR-130a-3p, hsa-miR-548aj-3p, hsa-miR-548d-3p, hsa-miR-6890-3p, hsa-miR-4296, hsa-miR-766-5p,
hsa-miR-548ai, hsa-miR-3977, hsa-miR-764, hsa-miR-6883-5p, hsa-miR-215-5p, hsa-miR-4713-5p, hsa-miR-1299, hsa-miR-377-5p, hsa-miR-4722-5p, hsa-miR-6736-5p, hsa-miR-1207-5p, hsa-miR-548t-3p, hsa-miR-4421, hsa-miR-3675-3p, hsa-miR-744-5p, hsa-miR-17-3p, hsa-miR-6783-3p, hsa-miR-335-5p, hsa-miR-203a-3p, hsa-miR-4701-3p, hsa-miR-373-3p, hsa-miR-375-3p, hsa-miR-891a-3p, hsa-miR-106a-3p, hsa-miR-4476,
hsa-miR-1911-5p, hsa-miR-4795-5p, hsa-let-7b-5p, hsa-miR-548am-3p, hsa-miR-330-3p, hsa-miR-6795-5p, hsa-miR-29a-3p, hsa-miR-520c-3p, hsa-miR-3924, hsa-miR-4266, hsa-miR-656-3p, hsa-miR-6727-3p, hsa-miR-3158-5p, hsa-miR-508-5p, hsa-miR-518a-5p, hsa-miR-130a-5p, hsa-miR-744-3p, hsa-miR-1267, hsa-miR-574-5p, hsa-miR-6792-5p, hsa-miR-548aa, hsa-miR-17-5p, hsa-miR-548p, hsa-miR-1296-5p, hsa-miR-6128,
hsa-miR-6868-5p, hsa-miR-19a-3p, hsa-miR-629-3p, hsa-miR-4755-3p, hsa-miR-4430, hsa-miR-7108-5p, hsa-miR-4748, hsa-miR-5010-3p, hsa-miR-25-3p, hsa-miR-8485, hsa-miR-653-5p, hsa-miR-1257, hsa-miR-32-5p, hsa-miR-4505, hsa-miR-3155a, hsa-miR-7156-3p, hsa-miR-548an, hsa-miR-625-3p, hsa-miR-101-3p, hsa-miR-6747-3p, hsa-miR-3145-3p, hsa-miR-190a-3p, hsa-miR-331-3p, hsa-miR-4776-3p, hsa-miR-5047,
hsa-miR-6843-3p, hsa-miR-372-5p, hsa-miR-4781-3p, hsa-miR-4690-3p, hsa-miR-6876-5p, hsa-miR-6771-5p, hsa-miR-4661-3p, hsa-miR-6842-3p, hsa-miR-520a-5p, hsa-miR-3173-5p, hsa-miR-6165, hsa-miR-30b-5p, hsa-miR-6839-5p, hsa-miR-199a-3p, hsa-miR-448, hsa-miR-4775, hsa-miR-6780b-5p, hsa-miR-3194-5p, hsa-miR-1468-3p, hsa-miR-6818-5p, hsa-miR-6767-3p, hsa-miR-4251, hsa-miR-15a-5p, hsa-miR-922, hsa-miR-106a-5p,
hsa-miR-92b-3p, hsa-miR-4722-3p, hsa-miR-548aj-5p, hsa-miR-7152-5p, hsa-miR-4295, hsa-miR-4455, hsa-miR-7976, hsa-miR-877-3p, hsa-miR-3622b-3p, hsa-miR-6124, hsa-miR-26b-5p, hsa-miR-4660, hsa-miR-7973, hsa-miR-489-3p, hsa-miR-30d-5p, hsa-miR-607, hsa-miR-6809-3p, hsa-miR-23a-3p, hsa-miR-548ae-3p, hsa-miR-6867-5p, hsa-miR-548aq-3p, hsa-miR-519d-3p, hsa-miR-1264, hsa-miR-663b, hsa-miR-4635,
hsa-miR-6832-5p, hsa-miR-5685, hsa-miR-3714, hsa-miR-124-3p, hsa-miR-6758-3p, hsa-miR-320c, hsa-miR-513c-3p, hsa-miR-2278, hsa-miR-328-5p, hsa-miR-548az-5p, hsa-miR-513a-3p, hsa-miR-525-5p, hsa-miR-181c-5p, hsa-miR-6790-5p, hsa-miR-196a-5p, hsa-miR-548at-3p, hsa-miR-4725-5p, hsa-miR-6736-3p, hsa-miR-4768-5p, hsa-miR-183-5p, hsa-miR-3651, hsa-miR-5787, hsa-miR-487b-3p, hsa-miR-122-5p, hsa-miR-21-5p,
hsa-miR-4658, hsa-miR-30c-5p, hsa-miR-2467-3p, hsa-miR-548x-5p, hsa-miR-548au-3p, hsa-miR-514a-3p, hsa-miR-646, hsa-miR-29c-5p, hsa-miR-4732-3p, hsa-miR-516a-3p, hsa-miR-205-5p, hsa-miR-4699-5p, hsa-miR-595, hsa-miR-221-5p, hsa-miR-6511a-5p, hsa-miR-4322, hsa-miR-487a-3p, hsa-miR-4659b-5p, hsa-miR-3943, hsa-miR-4659b-3p, hsa-miR-371a-5p, hsa-miR-6838-5p, hsa-miR-510-3p, hsa-miR-3934-5p, hsa-miR-23b-3p,
hsa-miR-412-3p, hsa-miR-6844, hsa-miR-1305, hsa-miR-548bb-3p, hsa-miR-539-5p, hsa-miR-644a, hsa-miR-99a-5p, hsa-miR-548h-3p, hsa-miR-875-3p, hsa-miR-3654, hsa-miR-4790-3p, hsa-miR-5589-3p, hsa-miR-4670-3p, hsa-miR-454-3p, hsa-miR-3912-5p, hsa-miR-548as-3p, hsa-miR-1321

microRNA set: cellular response to amino acid stimulus (GO:0071230)
